Disease: Lymphedema
Species: Homo sapiens
Database: DisGeNET, all sources
UMLS: C0024236
Class: Pathologic Function

Score 0.3 or more (2):
GATA2, FLT4

Score 0.1 to 0.3 (56):
AKT1 BCL2 BCL6 BRAF CDC42 CDK5 EMP2 EPHB4 FOXC2 GLA GUSB HLA-DRB1 IGH INPPL1 KIF11 KRAS LBR MPI NAGA NRAS PIK3CA PMM2 MAP2K1 MAP2K2 RELN
PTEN PTPN11 PTPN14 RAF1 RASA2 RIT1 RRAS SOS1 SOS2 TSC1 TSC2 VEGFC LZTR1 IKBKG DCHS1 ADAMTS3 PIEZO1 ABCC9 MRAS SLC35D1 KAT6B LEMD3 SOX18 GJC2 ALG8
FAT4 SHANK3 ANTXR2 A2ML1 CCBE1 KIF7

Score below 0.1, mostly text-mined (3):
VEGFD, HGF, MET
